Organism: Homo sapiens
Source: miEAA, miRPathDB GO Biological process mature

microRNAs (22):
- hsa-miR-1-3p
- hsa-miR-103a-3p
- hsa-miR-106b-5p
- hsa-miR-130b-3p
- hsa-miR-148a-3p
- hsa-miR-152-3p
- hsa-miR-153-3p
- hsa-miR-15b-5p
- hsa-miR-17-5p
- hsa-miR-181a-5p
- hsa-miR-181b-5p
- hsa-miR-181c-5p
- hsa-miR-20a-5p
- hsa-miR-20b-5p
- hsa-miR-214-3p
- hsa-miR-30a-5p
- hsa-miR-30b-5p
- hsa-miR-34c-5p
- hsa-miR-519d-3p
- hsa-miR-5587-3p
- hsa-miR-9-5p
- hsa-miR-93-5p

microRNA set: vesicle organization
